# S-methyl-5-thioadenosine phosphorylase activity

Organism: Candidozyma auris
Source: Gene Ontology annotations
Aspect: molecular function
Evidence codes: IEA electronic annotation

Catalysis of the reaction: 5'-methylthioadenosine + phosphate = adenine + 5-methylthio-D-ribose 1-phosphate.

Genes annotated directly (1):
- CJI97_002346: enables, IEA

Identifier: GO:0017061
Synonyms: 5'-methylthioadenosine phosphorylase activity
Parent terms: is a purine-nucleoside phosphorylase activity
